Gene list: Pyogenic arthritis
Species: Homo sapiens
Database: Enrichr library PheWeb 2019
Set type: genes mapped to variants associated with a trait
Resource: http://pheweb.sph.umich.edu/

Genes (20):
BOD1L1, CCDC3, DNAH2, FAM43A, GABBR2, GHITM, GSDME, HSF2, IRAG2, ITGB2, NHLH2, NR2F1, OSBPL3, OSBPL6, PALS2, PRDM2, RAB20, SLITRK3, SP8, TBC1D12
